# p450

Organism: Caenorhabditis elegans
Source: WormEnrichr library Pfam Domains 2019
Set type: genes whose proteins contain a domain or belong to a family

Genes (13):
cyp-13B1, cyp-13A7, daf-9, cyp-13A6, cyp-13A5, cyp-13A3, cyp-13A2, cyp-13A10, cyp-13A8, cyp-44A1, cyp-36A1, cyp-13A1, cyp-13A4
